pancreatic islet
Homo sapiens, Harmonizome dataset TISSUES Experimental Tissue Protein Expression Evidence Scores

Irregular microscopic structures scattered throughout the pancreas and comprising its endocrine part (the endocrine pancreas). In humans, they are composed of at least four types of cells: the alpha cells, which secrete glucagon; the beta cells, which are the most abundant and secrete insulin; the delta cells, which secrete somatostatin; and the PP cells, which secrete pancreatic polypeptide. Degeneration of the beta cells, whose secretion (insulin) is important in carbohydrate metabolism, is the major cause of type I diabetes mellitus. (BRENDA Tissue and Enzyme Source Ontology, BTO_0000991)

Set type: tissue
Association: protein-tissue associations by integrating evidence from experimental studies
Measurement: association by data aggregation

Genes (114):
- INS (insulin)
- REG1A (regenerating family member 1 alpha)
- RPL30 (ribosomal protein L30)
- REG3A (regenerating family member 3 alpha)
- EEF2 (eukaryotic translation elongation factor 2)
- RPS13 (ribosomal protein S13)
- RPS11 (ribosomal protein S11)
- RPS16 (ribosomal protein S16)
- RPS15 (ribosomal protein S15)
- RPS19 (ribosomal protein S19)
- RPS18 (ribosomal protein S18)
- EIF4A2 (eukaryotic translation initiation factor 4A2)
- TMSB4XP8 (TMSB4X pseudogene 8)
- RPS26P6 (ribosomal protein S26 pseudogene 6)
- REG3G (regenerating family member 3 gamma)
- RPL36A (ribosomal protein L36a)
- RPL41 (ribosomal protein L41)
- RPL27A (ribosomal protein L27a)
- OLFM4 (olfactomedin 4)
- CHGA (chromogranin A)
- CHGB (chromogranin B)
- RPLP1 (ribosomal protein lateral stalk subunit P1)
- RPLP0 (ribosomal protein lateral stalk subunit P0)
- NUP210L (nucleoporin 210 like)
- SPINK1 (serine peptidase inhibitor Kazal type 1)
- RPS15A (ribosomal protein S15a)
- NPM1 (nucleophosmin 1)
- SCG5 (secretogranin V)
- RPL14 (ribosomal protein L14)
- RPL17 (ribosomal protein L17)
- SLC25A6 (solute carrier family 25 member 6)
- USP48 (ubiquitin specific peptidase 48)
- RPS7 (ribosomal protein S7)
- RPS6 (ribosomal protein S6)
- RPS5 (ribosomal protein S5)
- RPS9 (ribosomal protein S9)
- RPS8 (ribosomal protein S8)
- RPL28 (ribosomal protein L28)
- RPL24 (ribosomal protein L24)
- RPL27 (ribosomal protein L27)
- AMY1A (amylase alpha 1A)
- TPT1 (tumor protein, translationally-controlled 1)
- GCG (glucagon)
- TTR (transthyretin)
- RPL11 (ribosomal protein L11)
- RPL19 (ribosomal protein L19)
- SAT1 (spermidine/spermine N1-acetyltransferase 1)
- PLEKHA7 (pleckstrin homology domain containing A7)
- IAPP (islet amyloid polypeptide)
- FAU (FAU ubiquitin like and ribosomal protein S30 fusion)
- AMY2A (amylase alpha 2A)
- AMY2B (amylase alpha 2B)
- CELA2A (chymotrypsin like elastase 2A)
- C3 (complement C3)
- RPS27A (ribosomal protein S27a)
- HSPA5 (heat shock protein family A (Hsp70) member 5)
- RPL10A (ribosomal protein L10a)
- RPL32 (ribosomal protein L32)
- CALM2 (calmodulin 2)
- RPS28 (ribosomal protein S28)
- RPS29 (ribosomal protein S29)
- TMSB4X (thymosin beta 4 X-linked)
- SSR4 (signal sequence receptor subunit 4)
- CPA2 (carboxypeptidase A2)
- RPL8 (ribosomal protein L8)
- RPL9 (ribosomal protein L9)
- RPL6 (ribosomal protein L6)
- RPL4 (ribosomal protein L4)
- RPL5 (ribosomal protein L5)
- LCN2 (lipocalin 2)
- NOP53 (NOP53 ribosome biogenesis factor)
- RPS21 (ribosomal protein S21)
- RPS23 (ribosomal protein S23)
- RPL17P9 (ribosomal protein L17 pseudogene 9)
- REG1B (regenerating family member 1 beta)
- UBA52 (ubiquitin A-52 residue ribosomal protein fusion product 1)
- PNLIP (pancreatic lipase)
- CPA1 (carboxypeptidase A1)
- CEL (carboxyl ester lipase)
- SST (somatostatin)
- RPL37A (ribosomal protein L37a)
- SERPINA3 (serpin family A member 3)
- RPS26 (ribosomal protein S26)
- RPS24 (ribosomal protein S24)
- RPS25 (ribosomal protein S25)
- PRSS1 (serine protease 1)
- RACK1 (receptor for activated C kinase 1)
- CTRB2 (chymotrypsinogen B2)
- RBFOX2 (RNA binding fox-1 homolog 2)
- RPL37 (ribosomal protein L37)
- P4HB (prolyl 4-hydroxylase subunit beta)
- MYL6 (myosin light chain 6)
- EIF1 (eukaryotic translation initiation factor 1)
- RPS3A (ribosomal protein S3A)
- CPB1 (carboxypeptidase B1)
- CD63 (CD63 molecule)
- SPP1 (secreted phosphoprotein 1)
- RPL39 (ribosomal protein L39)
- RPL34 (ribosomal protein L34)
- EEF1B2 (eukaryotic translation elongation factor 1 beta 2)
- PLA2G1B (phospholipase A2 group IB)
- FTH1 (ferritin heavy chain 1)
- GP2 (glycoprotein 2)
- B2M (beta-2-microglobulin)
- CLPS (colipase)
- CPE (carboxypeptidase E)
- CELA2B (chymotrypsin like elastase 2B)
- TMSB10 (thymosin beta 10)
- UBB (ubiquitin B)
- UBC (ubiquitin C)
- PPY (pancreatic polypeptide)
- LONP1 (lon peptidase 1, mitochondrial)
- EIF3L (eukaryotic translation initiation factor 3 subunit L)
- RPL35 (ribosomal protein L35)
